Gene set: PMC4491123 F2
Species: Homo sapiens
Database: Enrichr library PFOCR Pathways 2023
Study: PMC4491123
Set type: genes read from a pathway figure of a published paper
Resource: https://pfocr.wikipathways.org/

Genes (14):
APC BDNF CDKN1A ELK1 GLI2 KLF5 NOTCH1 NOTCH3 RBL2 SHH SMO SSH2 TIAM1 TPM4
